# TG(20:2n6/18:0/22:5(4Z,7Z,10Z,13Z,16Z))

Organism: Homo sapiens
Source: Harmonizome dataset HMDB Metabolites of Enzymes
Set type: metabolite
Association: protein-metabolite associations by manual literature curation
Measurement: association by literature curation

Genes (34):
- PNLIPRP1 (pancreatic lipase related protein 1)
- APOA4 (apolipoprotein A4)
- APOB (apolipoprotein B)
- P4HB (prolyl 4-hydroxylase subunit beta)
- LIPA (lipase A, lysosomal acid type)
- APOE (apolipoprotein E)
- MGLL (monoglyceride lipase)
- CPT1B (carnitine palmitoyltransferase 1B)
- CEL (carboxyl ester lipase)
- MTTP (microsomal triglyceride transfer protein)
- PNPLA4 (patatin like domain 4, phospholipase and triacylglycerol lipase)
- MOGAT1 (monoacylglycerol O-acyltransferase 1)
- CPT2 (carnitine palmitoyltransferase 2)
- CETP (cholesteryl ester transfer protein)
- PLB1 (phospholipase B1)
- DGAT2 (diacylglycerol O-acyltransferase 2)
- APOC3 (apolipoprotein C3)
- PNLIPRP2 (pancreatic lipase related protein 2 (gene/pseudogene))
- LIPF (lipase F, gastric type)
- LPL (lipoprotein lipase)
- PNPLA3 (patatin like domain 3, 1-acylglycerol-3-phosphate O-acyltransferase)
- LIPG (lipase G, endothelial type)
- CES1 (carboxylesterase 1)
- SLC27A1 (solute carrier family 27 member 1)
- LIPC (lipase C, hepatic type)
- MOGAT3 (monoacylglycerol O-acyltransferase 3)
- CPT1A (carnitine palmitoyltransferase 1A)
- DGAT1 (diacylglycerol O-acyltransferase 1)
- CD36 (CD36 molecule (CD36 blood group))
- APOA5 (apolipoprotein A5)
- MOGAT2 (monoacylglycerol O-acyltransferase 2)
- APOA1 (apolipoprotein A1)
- LIPE (lipase E, hormone sensitive type)
- PNLIP (pancreatic lipase)

Link: http://www.hmdb.ca/metabolites/HMDB53308
